GO term: plasma membrane proton-transporting V-type ATPase complex
Species: Canis lupus familiaris
Database: Gene Ontology annotations
Description: A proton-transporting two-sector ATPase complex found in the plasma membrane.
Identifier: GO:0033181
Synonyms: plasma membrane hydrogen ion-transporting ATPase
Parent terms: is a proton-transporting V-type ATPase complex; is a plasma membrane protein complex
Aspect: cellular component
Evidence codes: IBA biological aspect of ancestor

Genes annotated directly (2):
- ATP6V0D2 (ATPase H+ transporting V0 subunit d2): part of, IBA
- ATP6V0D1 (ATPase H+ transporting V0 subunit d1): part of, IBA
